Organism: Homo sapiens
Source: Harmonizome dataset DisGeNET Gene-Disease Associations
Set type: disease
Association: gene-disease associations curated from genetic association studies
Measurement: genetic association by data aggregation from genome-wide association and other genetic association studies

Genes (63):
- ARR3 (arrestin 3)
- ADGRV1 (adhesion G protein-coupled receptor V1)
- OPN1LW (opsin 1, long wave sensitive)
- GNAT2 (G protein subunit alpha transducin 2)
- USH2A (usherin)
- PRPH2 (peripherin 2)
- BBS2 (Bardet-Biedl syndrome 2)
- PDE6H (phosphodiesterase 6H)
- TST (thiosulfate sulfurtransferase)
- CNGA3 (cyclic nucleotide gated channel subunit alpha 3)
- SRD5A3 (steroid 5 alpha-reductase 3)
- RAB28 (RAB28, member RAS oncogene family)
- RLBP1 (retinaldehyde binding protein 1)
- PRPH (peripherin)
- POMZP3 (POM121 and ZP3 fusion)
- GNB3 (G protein subunit beta 3)
- CACNA2D4 (calcium voltage-gated channel auxiliary subunit alpha2delta 4)
- NYX (nyctalopin)
- POC1B (POC1 centriolar protein B)
- HIF1A (hypoxia inducible factor 1 subunit alpha)
- MAOA (monoamine oxidase A)
- CNNM4 (cyclin and CBS domain divalent metal cation transport mediator 4)
- RDH5 (retinol dehydrogenase 5)
- CERKL (CERK like autophagy regulator)
- ARL6 (ARF like GTPase 6)
- RPE (ribulose-5-phosphate-3-epimerase)
- TSPAN7 (tetraspanin 7)
- ATF6 (activating transcription factor 6)
- CD48 (CD48 molecule)
- CFAP410 (cilia and flagella associated protein 410)
- RGS9 (regulator of G protein signaling 9)
- PDE6C (phosphodiesterase 6C)
- ERG (ETS transcription factor ERG)
- ABHD12 (abhydrolase domain containing 12, lysophospholipase)
- GUCA2A (guanylate cyclase activator 2A)
- RPE65 (retinoid isomerohydrolase RPE65)
- NMNAT1 (nicotinamide nucleotide adenylyltransferase 1)
- PROM1 (prominin 1)
- GNGT2 (G protein subunit gamma transducin 2)
- VAX2 (ventral anterior homeobox 2)
- G6PD (glucose-6-phosphate dehydrogenase)
- AIPL1 (AIP like 1 HSP90 co-chaperone)
- OPN1MW (opsin 1, medium wave sensitive)
- BBS5 (Bardet-Biedl syndrome 5)
- KCNV2 (potassium voltage-gated channel modifier subfamily V member 2)
- GUCA1B (guanylate cyclase activator 1B)
- RP1L1 (RP1 like 1)
- GUCY2D (guanylate cyclase 2D, retinal)
- ARRB1 (arrestin beta 1)
- TULP1 (TUB like protein 1)
- CNGB3 (cyclic nucleotide gated channel subunit beta 3)
- RPGR (retinitis pigmentosa GTPase regulator)
- GUCA1A (guanylate cyclase activator 1A)
- ABCA4 (ATP binding cassette subfamily A member 4)
- CDHR1 (cadherin related family member 1)
- TTLL5 (tubulin tyrosine ligase like 5)
- COG4 (component of oligomeric golgi complex 4)
- VEGFA (vascular endothelial growth factor A)
- RGS9BP (regulator of G protein signaling 9 binding protein)
- CABP4 (calcium binding protein 4)
- PITPNM3 (PITPNM family member 3)
- IL2RG (interleukin 2 receptor subunit gamma)
- ARAF (A-Raf proto-oncogene, serine/threonine kinase)

Gene set: Cone Dystrophy
A retinal disease that is characterized by the loss of cone cells, the photoreceptors responsible for both central and color vision. (Human Disease Ontology, DOID_0050795)
Link: https://www.disgenet.org/browser/0/1/0/C0543968
